Organism: Homo sapiens
Source: Harmonizome dataset DrugBank Drug Targets
Set type: drug
Association: protein-drug associations by manual literature curation
Measurement: association by literature curation

Genes (1):
NR3C1

Gene list: Fluticasone furoate
A trifluorinated corticosteroid that consists of 6alpha,9-difluoro-11beta,17alpha-dihydroxy-17beta-{[(fluoromethyl)sulfanyl]carbonyl}-16-methyl-3-oxoandrosta-1,4-diene bearing a 2-furoyl substituent at position 17. Used in combination with vilanterol trifenate for treatment of bronchospasm associated with chronic obstructive pulmonary disease. (Chemical Entities of Biological Interest Ontology, CHEBI_74899)
Link: http://www.drugbank.ca/drugs/DB08906
